# abnormality of the choroid

Organism: Homo sapiens
Source: Harmonizome dataset HPO Gene-Disease Associations
Set type: phenotype
Association: gene-phenotype associations by mapping disease genes to disease phenotypes
Measurement: association by data aggregation

Genes (221):
SDHB CLRN1 RAB18 BCOR TRIM37 PRPF8 FKRP DUX4 ZNF513 RAB3GAP1 HCCS MT-TE MT-TL1 PDE6G TMEM98 CRPPA EPHA2 SMCHD1 ARL2BP SALL1 LRAT PRPF31 CLCN2 NRL DHDDS
ENG IKBKG LRP5 OFD1 B3GNT1 PTEN TMEM216 TTC8 PRCD CNGB1 NAA10 TOPORS B9D1 TBC1D20 YAP1 RGR TFAP2A C12orf57 SDHD MAK BMP4 TCTN2 PRPF6 KDM6A MED12
RP1 HHAT OCRL RLBP1 TEAD1 NDP POMT2 RXYLT1 ACTB CRX PROM1 PRPF3 TBL2 TUB GDF2 LIMK1 B9D2 TREX1 RP9 SIX6 CLDN19 VPS13B IMPDH1 KMT2D PEX5
POMK PORCN SLC25A15 CEP290 KLLN MKS1 IMPG1 PIGL PCARE NEK2 CDHR1 TULP1 ETHE1 FSCN2 ABCA4 NF2 TMEM237 TMEM231 CNGA1 KRIT1 COX7B COL4A1 PRPH2 PEX10 CFAP418
CLIP2 RPGR BEST1 RAB3GAP2 TMEM67 KIZ PIK3CA ABCC6 RPE65 GTF2I RS1 LARGE1 RPGRIP1 KIF11 SPATA7 PEX12 PAX2 KRT71 CHN1 CHD7 GTF2IRD1 DNM2 IMPG2 CRB1 ELN
AKT1 UBE3B PNPLA6 POMGNT1 CEP41 SEMA3E OAT JAG1 FZD4 FRG1 CAPN5 POMGNT2 PEX13 MFRP SEMA4A PEX6 CTC1 CA4 IDH3B CCNQ FGF3 LRP2 TINF2 ZNF423 TMEM114
PEX26 RHO RPGRIP1L MERTK PDE6B GNAQ PEX2 CERKL MYD88 PDE6A SAG PEX1 GUCA1B WASHC5 USH2A ARL6 ALMS1 BAZ1B TUBGCP6 TMEM138 KRT74 AIPL1 INPP5E PEX11B PEX16
POMT1 CLCNKB CREBBP RBP3 NR2E3 RDH12 NOTCH3 VCAN KLHL7 CASK SLC7A14 RFC2 PEX14 B3GALNT2 SNRNP200 ANK1 ACTG1 FKTN NOD2 CC2D2A AHI1 PRPF4 SMAD4 RP2 SALL4
FAM161A ROM1 PEX19 EYS CRYBA4 VHL NMNAT1 LIPH WDPCP LPAR6 MT-TK SDHC GCDH CYP4V2 RNF216 PEX3 CHM ACVRL1 VSX2 TBX22 CCDC22

Link: http://compbio.charite.de/hpoweb/showterm?id=HP:0000610
